Gene set: axon hillock
Species: Homo sapiens
Database: Harmonizome dataset GO Cellular Component Annotations 2015
Description: Portion of the neuronal cell soma from which the axon originates. (Gene Ontology, GO_0043203)
Link: http://amigo.geneontology.org/amigo/term/GO:0043203
Set type: cellular component

Genes (7):
- SPTBN4 (spectrin beta, non-erythrocytic 4)
- CCK (cholecystokinin)
- NDEL1 (nudE neurodevelopment protein 1 like 1)
- AURKA (aurora kinase A)
- TPX2 (TPX2 microtubule nucleation factor)
- SERPINF1 (serpin family F member 1)
- PRKCZ (protein kinase C zeta)
